microRNA set: GO0005886 plasma membrane
Species: Mus musculus
Database: miEAA, miRWalk GO mature

microRNAs (121):
mmu-let-7b-5p mmu-let-7d-5p mmu-let-7e mmu-let-7e-5p mmu-miR-101a-3p mmu-miR-103-3p mmu-miR-106a-5p mmu-miR-106b-5p mmu-miR-107-3p mmu-miR-122-5p mmu-miR-124-3p mmu-miR-125b-5p mmu-miR-126a-3p mmu-miR-127-3p mmu-miR-128-3p mmu-mir-132 mmu-miR-132-3p mmu-miR-133a-3p mmu-miR-133a-5p mmu-miR-135a-5p mmu-miR-135b-5p mmu-miR-136-5p mmu-miR-140-5p mmu-miR-141-3p mmu-miR-142a-3p
mmu-miR-143-3p mmu-miR-144-3p mmu-miR-145a-5p mmu-miR-146a-5p mmu-miR-148a-3p mmu-miR-148b-3p mmu-miR-149-5p mmu-miR-150-5p mmu-miR-152-3p mmu-miR-155-5p mmu-miR-15a-5p mmu-miR-16-5p mmu-miR-17-5p mmu-miR-181a-5p mmu-miR-181b-5p mmu-miR-184-3p mmu-miR-18a-5p mmu-miR-190a-5p mmu-miR-194-5p mmu-miR-199a-5p mmu-miR-19b-3p mmu-miR-1a-3p mmu-miR-200a-3p mmu-miR-200b-3p mmu-miR-200c-3p
mmu-miR-205-5p mmu-miR-206-3p mmu-miR-20a-5p mmu-miR-20b-5p mmu-miR-210-3p mmu-miR-212-3p mmu-miR-214-3p mmu-miR-216a-5p mmu-miR-217-5p mmu-miR-219a-5p mmu-miR-21a-5p mmu-miR-221-3p mmu-miR-222-3p mmu-miR-223-3p mmu-miR-23b-3p mmu-miR-24-3p mmu-miR-26a-5p mmu-miR-27b-3p mmu-miR-290a-3p mmu-miR-291a-3p mmu-miR-292a-3p mmu-miR-293-3p mmu-miR-294-3p mmu-miR-295-3p mmu-miR-297a-5p
mmu-miR-298-5p mmu-mir-29a mmu-miR-29a-3p mmu-miR-29b-3p mmu-miR-29c-3p mmu-miR-301b-3p mmu-miR-30a-5p mmu-miR-30e-5p mmu-miR-31-5p mmu-miR-32-5p mmu-miR-324-3p mmu-miR-324-5p mmu-miR-326-3p mmu-miR-33-5p mmu-miR-335-5p mmu-miR-340-5p mmu-miR-34a-5p mmu-miR-34b-5p mmu-miR-34c-5p mmu-miR-351-5p mmu-miR-362-5p mmu-miR-370-3p mmu-miR-425-5p mmu-miR-429-3p mmu-miR-449a-5p
mmu-miR-451a mmu-miR-455-3p mmu-miR-466h-5p mmu-miR-467b-5p mmu-miR-471-5p mmu-mir-483 mmu-miR-486a-5p mmu-miR-494-3p mmu-miR-503-5p mmu-miR-511-3p mmu-miR-541-5p mmu-miR-706 mmu-miR-708-5p mmu-miR-709 mmu-miR-743a-3p mmu-miR-758-3p mmu-miR-7b-5p mmu-miR-9-5p mmu-miR-92a-3p mmu-miR-93-5p mmu-miR-96-5p
